Myog (myogenin) (part 1 of 3)
Mus musculus, TFLink, small- and large-scale evidence

Targets (10151):
1110004F10Rik, 1500011B03Rik, 1600014C23Rik, 1700001O22Rik, 1700013G24Rik, 1700064H15Rik, 1700113H08Rik, 1810010H24Rik, 1810024B03Rik, 1810049J17Rik, 1810062G17Rik, 2010109A12Rik, 2010315B03Rik, 2200002D01Rik, 2210016L21Rik, 2310002L09Rik, 2310009B15Rik, 2310022A10Rik, 2310057M21Rik, 2310061I04Rik, 2410002F23Rik, 2700049A03Rik, 2810021J22Rik, 2810408A11Rik, 3110001I22Rik,
3110070M22Rik, 3425401B19Rik, 4921504E06Rik, 4930404H24Rik, 4930444P10Rik, 4930519G04Rik, 4930519P11Rik, 4930522L14Rik, 4930524J08Rik, 4930535I16Rik, 4930558K02Rik, 4933408J17Rik, 4933424G06Rik, 4933427D14Rik, 4933428G20Rik, 6430548M08Rik, 6430550D23Rik, 9030612E09Rik, 9130213A22Rik, 9130230L23Rik, 9330159F19Rik, A030005K14Rik, A130057D12Rik, A2m, A330017A19Rik,
A430033K04Rik, A4galt, A530084C06Rik, A630076J17Rik, A730071L15Rik, A830005F24Rik, A930002H24Rik, A930003A15Rik, A930004D18Rik, A930033H14Rik, AA474408, Aaas, Aacs, Aadat, Aagab, Aak1, Aamdc, Aanat, Aars1, Aarsd1, Aasdh, Aasdhppt, Aatf, Aatk, Abat,
Abca14, Abca17, Abca2, Abca3, Abca7, Abca8b, Abcb10, Abcb1b, Abcb4, Abcb6, Abcb8, Abcb9, Abcc1, Abcc10, Abcc3, Abcc4, Abcc5, Abcc9, Abcd3, Abcd4, Abce1, Abcf1, Abcf2, Abcf3, Abcg2,
Abcg4, Abhd10, Abhd11, Abhd12, Abhd13, Abhd14a, Abhd14b, Abhd15, Abhd16b, Abhd17a, Abhd17b, Abhd17c, Abhd18, Abhd2, Abhd3, Abhd4, Abhd5, Abhd6, Abhd8, Abi2, Abi3, Abitram, Abl1, Abl2, Ablim1,
Ablim2, Ablim3, Abr, Abra, Abraxas1, Abt1, Abtb1, Abtb3, Acaa1a, Acaa2, Acaca, Acacb, Acad10, Acad11, Acad12, Acad9, Acadm, Acads, Acadsb, Acadvl, Acan, Acap2, Acap3, Acat2, Acbd3,
Acbd4, Accs, Acd, Ace, Acer2, Acer3, Ache, Acin1, Ackr2, Ackr3, Acly, Acot1, Acot11, Acot12, Acot13, Acot2, Acot3, Acot7, Acot8, Acox1, Acox2, Acox3, Acp2, Acp5, Acsf2,
Acsf3, Acsl1, Acsl3, Acsl4, Acsl6, Acss1, Acss2, Acss3, Acta1, Acta2, Actb, Actc1, Actg1, Actl6a, Actn1, Actn2, Actn4, Actr10, Actr1b, Actr2, Actr3, Actr3b, Actr5, Actrt3, Acvr1,
Acvr1b, Acvr2a, Acvr2b, Acvrl1, Acyp1, Adam10, Adam11, Adam12, Adam15, Adam17, Adam19, Adam2, Adam22, Adam23, Adam32, Adam8, Adam9, Adamts1, Adamts12, Adamts13, Adamts14, Adamts17, Adamts2, Adamts4, Adamts5,
Adamts6, Adamts7, Adamts8, Adamts9, Adamtsl1, Adamtsl2, Adamtsl3, Adamtsl4, Adamtsl5, Adar, Adarb1, Adck1, Adck2, Adck5, Adcy10, Adcy3, Adcy7, Adcy8, Adcy9, Adcyap1r1, Add1, Add3, Adgb, Adgra3, Adgrb1,
Adgrd1, Adgre5, Adgrf2, Adgrf3, Adgrg2, Adgrg6, Adgrl1, Adgrl2, Adgrl3, Adh1, Adh5, Adhfe1, Adi1, Adipor1, Adk, Adnp, Adnp2, Ado, Adora2b, Adpgk, Adprh, Adprhl1, Adprm, Adprs, Adra1a,
Adra1b, Adra2b, Adrb2, Adrm1, Adsl, Adss1, Adss2, Aebp1, Aebp2, Aen, Afap1, Afap1l1, Afdn, Aff1, Aff2, Aff4, Afg1l, Afg3l1, Afg3l2, Afmid, Aftph, Agap1, Agap3, Agbl3, Agbl4,
Agbl5, Agfg1, Agk, Agl, Ago1, Ago2, Ago3, Agpat2, Agpat3, Agpat5, Agps, Agrn, Agrp, Agtpbp1, Agtrap, Agxt, Ahctf1, Ahcyl1, Ahcyl2, Ahdc1, Ahi1, Ahnak, Ahsa1, Ahsa2, Ahsg,
AI854703, Aicda, Aida, Aif1l, Aig1, Aimp1, Aire, Airim, Ajm1, Ajuba, Ak1, Ak3, Ak4, Ak5, Ak6, Ak9, Akain1, Akap1, Akap10, Akap11, Akap12, Akap13, Akap17b, Akap4, Akap5,
Akap7, Akap8, Akap8l, Akap9, Akip1, Akirin1, Akirin2, Aknad1, Akr1b1, Akr1b10, Akr1b8, Akr1c19, Akr7a5, Akt1, Akt1s1, Akt2, Akt3, Aktip, Alad, Alas1, Alcam, Aldh16a1, Aldh18a1, Aldh1a3, Aldh1b1,
Aldh1l2, Aldh2, Aldh3a1, Aldh3a2, Aldh3b1, Aldh3b3, Aldh4a1, Aldh6a1, Aldh7a1, Aldh9a1, Aldoa, Alg1, Alg10, Alg11, Alg12, Alg2, Alg3, Alg5, Alg6, Alg8, Alkal1, Alkal2, Alkbh2, Alkbh3, Alkbh4,
Alkbh5, Alkbh7, Alms1, Alox12b, Alox5, Alox8, Aloxe3, Alpk2, Alpk3, Alpl, Als2, Als2cl, Alyref, Alyref2, Amacr, Amd1, Amdhd1, Amdhd2, Amer3, Amfr, Amigo1, Amigo2, Ammecr1l, Amotl1, Amotl2,
Ampd1, Ampd2, Ampd3, Amz1, Amz2, Anapc10, Anapc11, Anapc13, Anapc16, Anapc2, Anapc4, Anapc5, Anapc7, Angel1, Angel2, Angpt1, Angpt4, Angptl2, Angptl4, Ank, Ank1, Ank2, Ank3, Ankdd1b, Ankef1,
Ankhd1, Ankib1, Ankle1, Ankle2, Ankmy2, Ankra2, Ankrd1, Ankrd10, Ankrd12, Ankrd13a, Ankrd13b, Ankrd13c, Ankrd13d, Ankrd16, Ankrd17, Ankrd2, Ankrd22, Ankrd23, Ankrd24, Ankrd26, Ankrd28, Ankrd34a, Ankrd34b, Ankrd35, Ankrd37,
Ankrd39, Ankrd40, Ankrd44, Ankrd46, Ankrd50, Ankrd52, Ankrd54, Ankrd6, Ankrd9, Anks1, Anks1b, Anks3, Anks6, Anln, Ano1, Ano10, Ano3, Ano4, Ano6, Ano7, Ano8, Ano9, Anp32a, Anpep, Antkmt,
Antxr2, Anxa11, Anxa2, Anxa3, Anxa4, Anxa5, Anxa6, Anxa9, Aopep, Aox1, Aox4, Ap1ar, Ap1b1, Ap1g1, Ap1g2, Ap1m1, Ap1s2, Ap2a1, Ap2a2, Ap2b1, Ap2m1, Ap2s1, Ap3b1, Ap3b2, Ap3d1,
Ap3m1, Ap3m2, Ap3s1, Ap3s2, Ap4e1, Ap4m1, Ap4s1, Ap5b1, Ap5m1, Ap5s1, Ap5z1, Apaf1, Apba1, Apba2, Apbb1, Apbb2, Apbb3, Apc, Apc2, Apcs, Apeh, Apex1, Apex2, Api5, Aplnr,
Aplp2, Apmap, Apobec1, Apobec2, Apoc2, Apod, Apol10b, Apol6, Apol9a, Apol9b, Apoo, Apool, App, Appl1, Appl2, Aptx, Aqp3, Aqr, Araf, Arap1, Arap2, Arap3, Arb2a, Arc, Areg,
Arf1, Arf2, Arf3, Arf4, Arf6, Arfgap1, Arfgap2, Arfgef1, Arfgef2, Arfgef3, Arfip1, Arfip2, Arfrp1, Arglu1, Arhgap1, Arhgap10, Arhgap11a, Arhgap12, Arhgap17, Arhgap18, Arhgap19, Arhgap20, Arhgap21, Arhgap22, Arhgap23,
Arhgap24, Arhgap26, Arhgap27, Arhgap28, Arhgap29, Arhgap31, Arhgap32, Arhgap33, Arhgap35, Arhgap36, Arhgap39, Arhgap4, Arhgap42, Arhgap44, Arhgap6, Arhgap8, Arhgdia, Arhgdig, Arhgef1, Arhgef10, Arhgef10l, Arhgef11, Arhgef12, Arhgef15, Arhgef16,
Arhgef17, Arhgef19, Arhgef2, Arhgef25, Arhgef26, Arhgef28, Arhgef38, Arhgef39, Arhgef40, Arhgef6, Arhgef7, Arhgef9, Arid1a, Arid1b, Arid2, Arid3a, Arid3b, Arid3c, Arid4a, Arid5a, Arih1, Arih2, Ark2c, Ark2n, Arl1,
Arl10, Arl14ep, Arl15, Arl16, Arl2, Arl3, Arl4a, Arl4c, Arl4d, Arl5a, Arl5b, Arl5c, Arl6ip5, Arl8a, Arl8b, Armc1, Armc10, Armc2, Armc3, Armc5, Armc6, Armc8, Armc9, Armcx1, Armcx4,
Armcx6, Armh3, Arnt, Arpc1a, Arpc1b, Arpc2, Arpc3, Arpc4, Arpc5, Arpc5l, Arpp19, Arpp21, Arrb1, Arrb2, Arrdc1, Arrdc2, Arrdc3, Arrdc4, Arsa, Arsg, Art1, Art3, Art5, Artn, Arv1,
Arvcf, Asah1, Asap1, Asap2, Asap3, Asb1, Asb10, Asb15, Asb16, Asb2, Asb3, Asb5, Asb7, Asb8, Ascc2, Ascc3, Ascl4, Ascl5, Asf1a, Asf1b, Ash1l, Ash2l, Asic1, Asic2, Asic3,
Asic4, Asl, Asns, Asnsd1, Aspa, Asph, Asphd1, Asphd2, Aspscr1, Asrgl1, Ass1, Aste1, Astl, Astn1, Asxl2, Asxl3, Atad1, Atad2, Atad2b, Atad3a, Atad5, Atat1, Atcay, Ate1, Atf1,
Atf2, Atf3, Atf4, Atf5, Atf6b, Atf7, Atf7ip, Atg10, Atg101, Atg12, Atg13, Atg16l1, Atg16l2, Atg2a, Atg2b, Atg4a, Atg4b, Atg4c, Atg5, Atg7, Atg9a, Atg9b, Atic, Atl1, Atl3,
Atm, Atmin, Atn1, Atoh8, Atosa, Atosb, Atp10d, Atp11a, Atp11c, Atp12a, Atp13a2, Atp13a3, Atp13a4, Atp1a1, Atp1a2, Atp1b1, Atp1b2, Atp1b3, Atp23, Atp2a1, Atp2a2, Atp2a3, Atp2b1, Atp2c1, Atp4a,
Atp5f1a, Atp5f1c, Atp5f1d, Atp5f1e, Atp5mc1, Atp5mc2, Atp5mc3, Atp5me, Atp5mj, Atp5mk, Atp5pd, Atp6ap1, Atp6ap2, Atp6v0a1, Atp6v0a2, Atp6v0b, Atp6v0c, Atp6v0d1, Atp6v1a, Atp6v1b2, Atp6v1c1, Atp6v1d, Atp6v1e2, Atp6v1f, Atp6v1g1,
Atp6v1g2, Atp6v1h, Atp7a, Atp7b, Atp8a1, Atp8b2, Atp8b5, Atp9a, Atpaf1, Atpaf2, Atpsckmt, Atraid, Atrip, Atrn, Atrnl1, Atxn1, Atxn10, Atxn1l, Atxn2, Atxn2l, Atxn3, Atxn7, Atxn7l1, Atxn7l2, Atxn7l3,
Atxn7l3b, AU040320, AU041133, Auh, Aup1, Aurka, Aurkaip1, Auts2, Aven, Avl9, Avpi1, AW551984, AW554918, Axdnd1, Axin1, Axin2, Axl, Azi2, Azin1, B230307C23Rik, B3galnt1, B3galnt2, B3galt1, B3galt2, B3gat2,
B3gat3, B3glct, B3gnt2, B3gnt3, B3gnt5, B3gnt8, B430305J03Rik, B4galnt1, B4galnt2, B4galt1, B4galt2, B4galt4, B4galt5, B4galt7, B4gat1, B9d1, Baalc, Babam1, Babam2, Bace1, Bace2, Bach1, Bad, Bag1, Bag2,
Bag3, Bag4, Bag5, Bahcc1, Baiap2, Baiap2l1, Baiap2l2, Bak1, Bambi, Banf1, Banp, Bap1, Barhl1, Barhl2, Barx2, Basp1, Batf2, Batf3, Bax, Baz1a, Baz1b, Baz2a, Baz2b, Bbc3, Bbip1,
Bbof1, Bbs12, Bbs4, Bbs5, Bbs9, Bbx, BC024978, BC034090, BC049762, Bcan, Bcap29, Bcap31, Bcar1, Bcar3, Bcas2, Bcas3, Bcat1, Bcat2, Bccip, Bcdin3d, Bche, Bckdha, Bckdhb, Bckdk, Bcl10,
Bcl11a, Bcl2, Bcl2l1, Bcl2l11, Bcl2l12, Bcl2l13, Bcl2l2, Bcl3, Bcl7a, Bcl7b, Bcl7c, Bcl9, Bcl9l, Bclaf3, Bcor, Bcorl1, Bcr, Bcs1l, Bdkrb1, Bdkrb2, Bdnf, Bean1, Becn1, Begain, Bend3,
Bend5, Bend6, Best1, Bet1, Bet1l, Bex1, Bfar, Bfsp2, Bglap2, Bglap3, Bgn, Bhlhe40, Bhlhe41, Bhmt2, Bicc1, Bicd1, Bicdl1, Bicdl2, Bicra, Bin1, Birc2, Birc5, Birc6, Bivm, Blcap,
Blm, Blmh, Bloc1s1, Bloc1s5, Bloc1s6, Bltp1, Blvrb, Bmal1, Bmf, Bmi1, Bmp2k, Bmp8a, Bmp8b, Bmpr1a, Bmpr1b, Bmpr2, Bms1, Bnc2, Bnip1, Bnip2, Bnip3, Bnip3l, Bod1l, Bok, Bola1,
Bola2, Bola3, Boll, Bop1, Bora, Borcs6, Bphl, Bpi, Bpifa3, Bpnt1, Bpnt2, Bptf, Braf, Brap, Brca1, Brca2, Brd1, Brd10, Brd2, Brd3, Brd4, Brd7, Brd8, Brd9, Brdt,
Brf1, Bri3bp, Brinp3, Brix1, Brme1, Brms1, Brox, Brpf1, Brsk2, Brwd3, Bscl2, Bsg, Bsn, Bspry, Btaf1, Btbd1, Btbd10, Btbd18, Btbd19, Btbd2, Btbd3, Btbd8, Btbd9, Btc, Btf3l4,
Btg2, Btg3, Btg4, Btla, Btrc, Bub3, Bud13, Bud31, Bysl, C1d, C1galt1, C1galt1c1, C1ql3, C1ql4, C1qtnf1, C1qtnf2, C1qtnf3, C1qtnf5, C2, C2cd5, C9, Ca11, Ca13, Ca2, Ca7,
Ca9, Caap1, Cab39, Cab39l, Cabin1, Cables2, Cabp1, Cacfd1, Cacna1a, Cacna1b, Cacna1c, Cacna1e, Cacna1i, Cacna1s, Cacna2d1, Cacna2d2, Cacna2d3, Cacna2d4, Cacnb1, Cacnb2, Cacnb3, Cacng1, Cacng2, Cacng3, Cacng6,
Cactin, Cacul1, Cacybp, Cad, Cadm1, Cadm2, Cadm4, Cage1, Calb1, Calcoco1, Calcr, Calcrl, Cald1, Calhm1, Calhm3, Calhm5, Calm1, Calm2, Calm3, Calml3, Calml4, Calr, Calu, Camk1, Camk1d,
Camk2a, Camk2b, Camk2d, Camk2g, Camk2n1, Camkk2, Camkmt, Camkv, Camsap1, Camsap2, Camta1, Cand1, Cant1, Canx, Cap1, Cap2, Capn1, Capn10, Capn12, Capn2, Capn3, Capn5, Capn6, Capn7, Capns1,
Caprin1, Caprin2, Capstert, Capza1, Capza2, Capzb, Card10, Card11, Card14, Card19, Carf, Carhsp1, Carinh, Carm1, Carmil1, Carnmt1, Carns1, Cars1, Cartpt, Casc3, Casd1, Cask, Caskin1, Casp2, Casp3,
Casp6, Casp7, Casp8ap2, Casp9, Casq1, Casq2, Casr, Cass4, Cast, Castor2, Cat, Catsper1, Catsper2, Catsperd, Catspere2, Catsperg2, Cav1, Cav2, Cav3, Cavin1, Cavin4, Cbarp, Cbfa2t2, Cbfa2t3, Cbfb,
Cbl, Cblc, Cbln1, Cbln2, Cbln3, Cbr2, Cbr3, Cbs, Cbx2, Cbx4, Cbx5, Cbx6, Cbx7, Cc2d1a, Cc2d1b, Ccar1, Ccar2, Ccbe1, Ccdc102a, Ccdc107, Ccdc112, Ccdc116, Ccdc12, Ccdc122, Ccdc124,
Ccdc126, Ccdc127, Ccdc13, Ccdc134, Ccdc136, Ccdc137, Ccdc141, Ccdc146, Ccdc148, Ccdc149, Ccdc15, Ccdc157, Ccdc159, Ccdc162, Ccdc167, Ccdc17, Ccdc170, Ccdc174, Ccdc175, Ccdc18, Ccdc181, Ccdc186, Ccdc187, Ccdc191, Ccdc192,
Ccdc24, Ccdc25, Ccdc33, Ccdc34, Ccdc38, Ccdc40, Ccdc43, Ccdc47, Ccdc50, Ccdc57, Ccdc59, Ccdc6, Ccdc61, Ccdc62, Ccdc63, Ccdc66, Ccdc68, Ccdc71, Ccdc74a, Ccdc77, Ccdc80, Ccdc85a, Ccdc85b, Ccdc85c, Ccdc88a,
Ccdc88c, Ccdc9, Ccdc91, Ccdc92, Ccdc92b, Ccdc93, Ccdc97, Ccin, Cck, Cckbr, Ccl25, Ccl5, Ccm2, Ccn1, Ccn2, Ccn4, Ccn5, Ccnb1, Ccnb2, Ccnc, Ccnd3, Ccndbp1, Ccne1, Ccne2, Ccnf,
Ccng1, Ccng2, Ccnh, Ccni, Ccnj, Ccnjl, Ccnk, Ccnl1, Ccnl2, Ccno, Ccnq, Ccnt1, Ccnt2, Ccny, Ccnyl1, Ccp110, Ccpg1, Ccrl2, Ccser2, Cct4, Cct5, Cct7, Cct8, Cd160, Cd164,
Cd2, Cd24a, Cd27, Cd276, Cd2ap, Cd300a, Cd300c, Cd34, Cd36, Cd3g, Cd44, Cd46, Cd47, Cd55, Cd63, Cd80, Cd81, Cd82, Cd8a, Cd9, Cd99l2, Cdadc1, Cdan1, Cdc123, Cdc14a,
Cdc14b, Cdc16, Cdc20, Cdc20b, Cdc25a, Cdc25b, Cdc25c, Cdc26, Cdc27, Cdc34, Cdc37l1, Cdc40, Cdc42, Cdc42bpa, Cdc42bpb, Cdc42bpg, Cdc42ep1, Cdc42ep2, Cdc42ep3, Cdc42ep4, Cdc42ep5, Cdc42se1, Cdc42se2, Cdc50a, Cdc6,
Cdc7, Cdc73, Cdca2, Cdca3, Cdca4, Cdca5, Cdca8, Cdcp2, Cdh1, Cdh11, Cdh13, Cdh15, Cdh2, Cdh23, Cdh24, Cdh3, Cdh8, Cdhr1, Cdhr3, Cdhr5, Cdip1, Cdipt, Cdiptos, Cdk1, Cdk11b,
Cdk12, Cdk13, Cdk14, Cdk15, Cdk16, Cdk17, Cdk18, Cdk19, Cdk2, Cdk20, Cdk2ap1, Cdk2ap2, Cdk4, Cdk5, Cdk5r1, Cdk5r2, Cdk5rap1, Cdk5rap3, Cdk6, Cdk7, Cdk8, Cdk9, Cdkl1, Cdkl2, Cdkl3,
Cdkl5, Cdkn1a, Cdkn1b, Cdkn2aip, Cdkn2c, Cdnf, Cdon, Cdpf1, Cdr2, Cdr2l, Cds1, Cds2, Cdt1, Cdv3, Cdyl, Cdyl2, Ceacam20, Cebpa, Cebpb, Cebpd, Cebpg, Cebpz, Cebpzos, Cecr2, Cel,
Cela3a, Cela3b, Celf1, Celf2, Celf3, Celf5, Celf6, Celsr2, Celsr3, Cemip, Cemip2, Cend1, Cenpa, Cenpb, Cenpc1, Cenpi, Cenpk, Cenpn, Cenpo, Cenpp, Cenpt, Cenpu, Cenpv, Cenpw, Cep104,
Cep120, Cep126, Cep128, Cep131, Cep135, Cep152, Cep170, Cep19, Cep250, Cep290, Cep295, Cep350, Cep41, Cep57, Cep57l1, Cep63, Cep68, Cep70, Cep72, Cep76, Cep78, Cep83, Cep85, Cep85l, Cep95,
Cept1, Cercam, Cerk, Cerkl, Cers1, Cers2, Cers6, Cert1, Cetn1, Cetn2, Cetn4, Cfap100, Cfap126, Cfap161, Cfap184, Cfap20, Cfap20dc, Cfap210, Cfap251, Cfap263, Cfap298, Cfap299, Cfap410, Cfap44, Cfap47,
Cfap52, Cfap53, Cfap54, Cfap58, Cfap61, Cfap74, Cfap97, Cfap97d1, Cfl1, Cflar, Cftr, Cgas, Cggbp1, Cgnl1, Cgref1, Cgrrf1, Chac1, Chadl, Chaf1b, Champ1, Chchd1, Chchd3, Chchd5, Chchd6, Chchd7,
Chd1, Chd1l, Chd2, Chd3, Chd4, Chd5, Chd7, Chd8, Chd9, Chdh, Chek1, Chek2, Cherp, Chfr, Chi3l1, Chic2, Chid1, Chka, Chkb, Chl1, Chmp1a, Chmp1b2, Chmp2a, Chmp3, Chmp4b,
Chmp5, Chmp6, Chmp7, Chn1, Chn2, Chordc1, Chp1, Chpf, Chpt1, Chrd, Chrdl2, Chrm3, Chrm5, Chrna1, Chrna4, Chrna7, Chrnb1, Chrnb4, Chrnd, Chrng, Chst10, Chst11, Chst15, Chst3, Chst5,
Chst8, Chsy1, Chsy3, Chtf8, Chtop, Chuk, Churc1, Ciao1, Ciao2b, Ciao3, Ciapin1, Ciart, Cib1, Cib2, Cib3, Cibar2, Cic, Cidea, Cilk1, Cilp, Cimap1c, Cimap1d, Cimip2b, Cimip2c, Cimip5,
Cinp, Cipc, Cirbp, Cirsr, Cisd2, Cisd3, Cish, Cit, Cited1, Cited2, Ciz1, Ckap2, Ckap5, Ckb, Cklf, Ckm, Ckmt2, Cks2, Clasp1, Clasrp, Clca4b, Clcc1, Clcn1, Clcn3, Clcn4,
Clcn5, Clcn6, Clcn7, Clcnka, Clcnkb, Cldn11, Cldn12, Cldn15, Cldn18, Cldn20, Cldn34c1, Cldn9, Clec16a, Clec2d, Clec2l, Clec3a, Clec4b1, Clgn, Clhc1, Clic1, Clic4, Clic5, Clint1, Clip1, Clk2,
Clk4, Cln3, Cln5, Cln6, Cln8, Clns1a, Clock, Clp1, Clpb, Clpp, Clpsl2, Clptm1, Clptm1l, Clstn2, Clstn3, Clta, Cltb, Cltc, Clu, Cluh, Clybl, Cmas, Cmbl, Cmc1, Cmc2,
Cmip, Cmklr1, Cmpk1, Cmpk2, Cmss1, Cmtm1, Cmtm7, Cmtm8, Cmtr1, Cmtr2, CN725425, Cnbd2, Cnep1r1, Cnga2, Cnih1, Cnih2, Cnih3, Cnih4, Cnksr1, Cnn3, Cnnm2, Cnnm3, Cnnm4, Cnot1, Cnot10,
Cnot11, Cnot12, Cnot2, Cnot3, Cnot4, Cnot6, Cnot6l, Cnot7, Cnot8, Cnppd1, Cnpy1, Cnpy3, Cnst, Cntd1, Cntfr, Cntn2, Cntn4, Cntn5, Cntnap1, Cntnap2, Cntrl, Cntrob, Coa3, Coa4, Coa5,
Coa7, Coa8, Coasy, Cobl, Cobll1, Cog1, Cog2, Cog3, Cog4, Cog5, Cog6, Cog8, Col12a1, Col13a1, Col16a1, Col19a1, Col24a1, Col26a1, Col27a1, Col2a1, Col4a1, Col4a2, Col4a5, Col5a1, Col5a2,
Col5a3, Col6a5, Col6a6, Col7a1, Col8a1, Col9a1, Col9a3, Colec11, Colec12, Commd1, Commd10, Commd1b, Commd2, Commd3, Commd5, Commd7, Commd9, Comp, Comtd1, Cop1, Copb1, Copg1, Copg2, Coprs, Cops2,
Cops3, Cops4, Cops6, Cops7a, Cops7b, Cops8, Cops9, Copz1, Copz2, Coq10a, Coq10b, Coq2, Coq4, Coq5, Coq6, Coq8a, Coq8b, Coq9, Coro1c, Coro2a, Coro2b, Coro6, Coro7, Cotl1, Cox11,
Cox15, Cox16, Cox18, Cox19, Cox20, Cox4i1, Cox5a, Cox6a2, Cox6b1, Cox6c, Cox7a1, Cox7a2, Cox7a2l, Cox8b, Cox8c, Coxfa4, Coxfa4l3, Cp, Cpa1, Cpa5, Cpap, Cpd, Cpe, Cpeb1, Cpeb2,
Cpeb3, Cped1, Cplane1, Cplx3, Cpm, Cpne2, Cpne3, Cpne6, Cpne7, Cpne8, Cpne9, Cpox, Cpq, Cpsf1, Cpsf2, Cpsf3, Cpsf6, Cpt2, Cptp, Cpxm2, Cpz, Crabp1, Crabp2, Cracd, Cracr2a,
Cracr2b, Cramp1, Crat, Crb1, Crbn, Creb1, Creb3, Creb3l1, Creb3l3, Creb5, Crebl2, Crebzf, Creg1, Creld1, Creld2, Crem, Crhr2, Crim1, Crip1, Crip2, Cript, Crk, Crkl, Crlf1, Crlf2,
Crls1, Crmp1, Crocc, Crtac1, Crtc1, Crtc2, Crtc3, Cry1, Cry2, Cryab, Cryba2, Cryba4, Crybb3, Crybg2, Crybg3, Cryl1, Crym, Cryz, Cryzl1, Cryzl2, Cs, Csdc2, Csde1, Cse1l, Csf1,
Csf2ra, Csgalnact1, Csgalnact2, Csk, Csnk1a1, Csnk1d, Csnk1e, Csnk1g1, Csnk1g2, Csnk1g3, Csnk2a1, Csnk2a2, Cspg5, Cspp1, Csrnp3, Csrp1, Csrp2, Csrp3, Cst3, Cstad, Cstb, Cstf2, Cstf3, Ctbp1, Ctbp2,
Ctbs, Ctc1, Ctcf, Ctcfl, Ctdnep1, Ctdp1, Ctdsp1, Ctdsp2, Ctdspl, Ctdspl2, Ctf1, Cth, Ctif, Ctnna1, Ctnna2, Ctnna3, Ctnnal1, Ctnnb1, Ctnnbip1, Ctnnd1, Ctnnd2, Ctns, Ctps1, Ctps2, Ctrb1,
Ctsa, Ctsb, Ctsg, Ctsl, Cttn, Ctu1, Ctu2, Ctxn1, Ctxn2, Ctxn3, Ctxnd1, Cuedc1, Cul1, Cul2, Cul3, Cul4a, Cul5, Cul7, Cul9, Cuta, Cutc, Cux1, Cux2, Cwc22, Cwc25,
Cwc27, Cwh43, Cx3cl1, Cxcl12, Cxcl14, Cxcl17, Cxcl2, Cxxc1, Cxxc4, Cxxc5, Cyb561, Cyb561d2, Cyb5a, Cyb5b, Cyb5d1, Cyb5d2, Cyb5r1, Cyb5r3, Cyb5rl, Cyba, Cybrd1, Cyc1, Cycs, Cyfip1, Cyfip2,
Cygb, Cyhr1, Cyld, Cyp11a1, Cyp1b1, Cyp20a1, Cyp26a1, Cyp2d11, Cyp2j13, Cyp2u1, Cyp46a1, Cyp4f13, Cyp51, Cyren, Cyria, Cyrib, Cys1, Cysltr1, Cystm1, Cyth1, Cyth2, Cyth3, Cyth4, Cytip, Czib,
D030025P21Rik, D130043K22Rik, D16Ertd472e, D17H6S53E, D2hgdh, D3Ertd751e, D430041D05Rik, D5Ertd579e, D630036H23Rik, D630045J12Rik, D6Ertd527e, D930020B18Rik, Daam2, Dab2, Dab2ip, Dact1, Dact3, Dag1, Dagla, Daglb, Dand5, Dao, Dap, Dap3, Dapk1,
Dapk2, Dapk3, Dapp1, Dars1, Dazap1, Dazap2, Dazl, Dbf4, Dbh, Dbi, Dbil5, Dbn1, Dbndd1, Dbndd2, Dbnl, Dbp, Dbpht2, Dbr1, Dbt, Dcaf10, Dcaf12, Dcaf13, Dcaf15, Dcaf17, Dcaf5,
Dcaf6, Dcaf8, Dcakd, Dcbld1, Dcbld2, Dcdc2a, Dcdc2b, Dcdc2c, Dchs1, Dclk1, Dclk2, Dclre1a, Dclre1c, Dcp1a, Dcp1b, Dcph1, Dcps, Dcst1, Dctd, Dctn1, Dctn2, Dctn3, Dctn4, Dctn5, Dcun1d1,
Dcun1d2, Dcun1d3, Dcun1d4, Dcun1d5, Dda1, Ddah2, Ddb1, Ddc, Ddhd1, Ddhd2, Ddi2, Ddias, Ddit3, Ddit4, Ddn, Ddost, Ddr1, Ddrgk1, Ddx1, Ddx10, Ddx18, Ddx19a, Ddx19b, Ddx20, Ddx21,
Ddx23, Ddx24, Ddx25, Ddx27, Ddx31, Ddx42, Ddx43, Ddx46, Ddx47, Ddx50, Ddx54, Ddx55, Ddx56, Ddx59, Ddx6, Deaf1, Decr1, Decr2, Dedd, Dedd2, Def6, Def8, Defb42, Degs1, Dele1,
Dennd10, Dennd11, Dennd1a, Dennd1b, Dennd2a, Dennd2b, Dennd2c, Dennd2d, Dennd3, Dennd4b, Dennd5a, Dennd6a, Dennd6b, Denr, Depdc1a, Depdc1b, Depdc5, Depdc7, Depp1, Deptor, Dera, Derl1, Derpc, Des, Desi1,
Desi2, Det1, Deup1, Dexi, Dffb, Dgat1, Dgat2, Dgcr8, Dgka, Dgkd, Dgkg, Dgkh, Dgki, Dgkq, Dgkz, Dglucy, Dguok, Dhcr24, Dhcr7, Dhdds, Dhodh, Dhrs1, Dhrs11, Dhrs13, Dhrs3,
Dhrs7, Dhrs7c, Dhrs9, Dhtkd1, Dhx15, Dhx16, Dhx29, Dhx30, Dhx32, Dhx33, Dhx34, Dhx35, Dhx36, Dhx37, Dhx38, Dhx40, Dhx8, Dhx9, Diablo, Diaph1, Diaph2, Dicer1, Dido1, Dio1, Dio3,
Dip2a, Dip2b, Dip2c, Dipk1a, Dipk1b, Dipk2a, Diras2, Dis3l, Dis3l2, Disc1, Disp1, Disp2, Dixdc1, Dkkl1, Dlat, Dlc1, Dleu7, Dlg1, Dlg2, Dlg5, Dlgap1, Dlgap2, Dlgap3, Dlgap4, Dlgap5,
Dll1, Dll3, Dll4, Dlst, Dlx1, Dlx2, Dlx4, Dmac2l, Dmap1, Dmbx1, Dmgdh, Dmp1, Dmpk, Dmrt3, Dmrtb1, Dmtf1, Dmtn, Dmwd, Dmxl1, Dmxl2, Dna2, Dnaaf1, Dnaaf10, Dnaaf11, Dnaaf19,
Dnaaf3, Dnaaf5, Dnah10, Dnah2, Dnah7a, Dnai1, Dnai3, Dnaja1, Dnaja2, Dnaja4, Dnajb1, Dnajb11, Dnajb12, Dnajb13, Dnajb14, Dnajb2, Dnajb3, Dnajb4, Dnajb5, Dnajb6, Dnajb9, Dnajc1, Dnajc10, Dnajc11, Dnajc12,
Dnajc13, Dnajc14, Dnajc15, Dnajc16, Dnajc17, Dnajc19, Dnajc21, Dnajc24, Dnajc25, Dnajc27, Dnajc3, Dnajc4, Dnajc5, Dnajc7, Dnajc8, Dnajc9, Dnal1, Dnal4, Dnali1, Dnase1, Dnase1l1, Dnase1l3, Dnase2a, Dner, Dnhd1,
Dnlz, Dnm1, Dnm1l, Dnm3, Dnmt1, Dnmt3a, Dnmt3b, Dnpep, Dnttip1, Dnttip2, Doc2a, Doc2b, Dock1, Dock10, Dock11, Dock3, Dock5, Dock6, Dock7, Dock9, Dohh, Dok3, Dok4, Dok7, Dolk,
Dop1a, Dop1b, Dot1l, Dpagt1, Dpcd, Dpep1, Dpf1, Dpf2, Dph1, Dph5, Dph6, Dpm1, Dpp3, Dpp6, Dpp9, Dpy19l1, Dpy19l2, Dpy19l3, Dpy19l4, Dpy30, Dpyd, Dpysl2, Dpysl3, Dram1, Dram2,
Drap1, Draxin, Drc1, Drc10, Drc11, Drc3, Drc4, Drc8, Drd1, Drg1, Drg2, Drgx, Drosha, Drp2, Dse, Dsg2, Dsp, Dst, Dstn, Dstyk, Dtd1, Dtd2, Dtl, Dtna, Dtnb,
Dtwd1, Dtwd2, Dtx3l, Dtx4, Duox2, Duoxa1, Duoxa2, Dus1l, Dus2, Dus4l, Dusp1, Dusp10, Dusp11, Dusp12, Dusp13, Dusp14, Dusp15, Dusp16, Dusp18, Dusp19, Dusp2, Dusp22, Dusp23, Dusp26, Dusp28,
Dusp3, Dusp4, Dusp6, Dusp7, Dusp9, Dut, Dux, Dvl1, Dvl3, Dydc1, Dym, Dync1h1, Dync1i2, Dync1li1, Dync1li2, Dync2h1, Dync2i1, Dynll1, Dynlt3, Dyrk1b, Dyrk2, Dyrk3, Dysf, Dzip1, Dzip1l,
E130114P18Rik, E130116L18Rik, E2f1, E2f2, E2f3, E2f7, E2f8, E4f1, Eaf1, Eaf2, Ears2, Ebag9, Ebpl, Ecd, Ece1, Ece2, Ecel1, Ech1, Echdc1, Echdc2, Echs1, Eci1, Eci2, Ecpas, Ecscr,
Ect2, Ect2l, Eda, Edc4, Edem1, Edem2, Edf1, Edn3, Eea1, Eed, Eef1a1, Eef1a2, Eef1akmt1, Eef1akmt2, Eef1akmt3, Eef1akmt4, Eef1b2, Eef1d, Eef1g, Eef2, Eef2k, Eef2kmt, Eefsec, Eeig1, Eeig2,
Eepd1, Efcab11, Efcab14, Efcab6, Efcc1, Efemp2, Efhc1, Efhd2, Efna3, Efnb2, Efr3a, Efr3b, Eftud2, Egf, Egfl7, Egfr, Egln1, Egln2, Egln3, Egr1, Egr2, Ehbp1, Ehd1, Ehd2, Ehd3,
Ehd4, Ehmt1, Ehmt2, Ei24, Eid1, Eid2, Eif1a, Eif1ad, Eif1ax, Eif1b, Eif2a, Eif2ak3, Eif2ak4, Eif2b1, Eif2b2, Eif2b3, Eif2b4, Eif2b5, Eif2d, Eif2s1, Eif3b, Eif3c, Eif3d, Eif3e, Eif3f,
Eif3g, Eif3i, Eif3j1, Eif3k, Eif4a1, Eif4a2, Eif4a3, Eif4a3l1, Eif4b, Eif4e, Eif4e2, Eif4ebp1, Eif4ebp2, Eif4enif1, Eif4g1, Eif4g2, Eif4g3, Eif4h, Eif5, Eif5a, Eif5b, Eipr1, Elac1, Elac2, Elapor1,
Elapor2, Elavl1, Elavl2, Elavl3, Elf1, Elf2, Elf4, Elf5, Elk4, Ell, Ell2, Elmo1, Elmo2, Elmo3, Elmod2, Eloa, Eloc, Elovl1, Elovl2, Elovl4, Elovl5, Elovl6, Elovl7, Elp1, Elp2,
Elp4, Elp5, Elp6, Emc1, Emc10, Emc2, Emc3, Emc4, Emc7, Emc8, Emc9, Emd, Eme2, Emid1, Eml1, Eml2, Eml3, Eml5, Eml6, Emp1, Emp3, Emsy, Emx2, En1, Enah,
Enc1, Endod1, Endog, Endou, Endov, Eng, Engase, Enho, Enkd1, Enkur, Eno1, Eno3, Eno4, Enoph1, Enox1, Enpp4, Enpp5, Enpp6, Entpd1, Entpd6, Entpd7, Entr1, Entrep1, Entrep2, Entrep3,
Eny2, Eogt, Ep300, Ep400, Epas1, Epb41, Epb41l1, Epb41l2, Epb41l3, Epb41l4a, Epb41l4b, Epb41l5, Epb42, Epc1, Epc2, Epg5, Epha1, Epha10, Epha2, Epha3, Epha6, Epha7, Ephb1, Ephb2, Ephb3,
Ephb6, Ephx4, Epm2a, Epm2aip1, Epn1, Epn2, Epo, Epop, Epor, Eprs1, Eps15, Eps8, Eps8l2, Eral1, Erbb3, Erbb4, Erbin, Erc1, Erc2, Ercc1, Ercc2, Ercc4, Ercc5, Ercc6, Ercc6l2,
Erfe, Erg28, Ergic1, Ergic3, Erh, Eri3, Erich1, Erich2, Erich6, Erlec1, Erlin1, Erlin2, Erln, Ermp1, Ern1, Ero1a, Erp29, Erp44, Esco1, Esf1, Espl1, Espn, Espnl, Esr1, Esrp2,
Esrra, Esrrg, Esyt1, Esyt2, Esyt3, Etf1, Etfa, Etfb, Etfdh, Etl4, Etnk1, Etnk2, Ets1, Etv1, Etv3, Etv4, Etv5, Etv6, Eva1b, Eva1c, Evc2, Evi2a, Evi2b, Evi5, Evi5l,
Evl, Ewsr1, Exd1, Exo5, Exoc2, Exoc3, Exoc4, Exoc5, Exoc6, Exoc6b, Exoc7, Exosc1, Exosc2, Exosc3, Exosc4, Exosc5, Exosc7, Exosc8, Exosc9, Ext1, Ext2, Extl1, Extl2, Extl3, Eya1,
Eya3, Eya4, Ezh1, Ezr, F2, F2r, F2rl1, F3, F5, F8, F830016B08Rik, F830045P16Rik, Fa2h, Faah, Faap100, Fabp3, Fabp5, Fadd, Fads3, Faf1, Fahd1, Fahd2a, Faim, Fam107b, Fam110a,
Fam110b, Fam114a2, Fam117b, Fam120a, Fam124a, Fam131b, Fam131c, Fam133b, Fam135a, Fam135b, Fam13a, Fam13b, Fam13c, Fam149b, Fam151b, Fam161b, Fam162a, Fam163b, Fam168a, Fam168b, Fam171a1, Fam171a2, Fam171b, Fam174a, Fam178b,
Fam181a, Fam181b, Fam184a, Fam187b, Fam193a, Fam193b, Fam199x, Fam204a, Fam20a, Fam20b, Fam20c, Fam216a, Fam216b, Fam219a, Fam219b, Fam220a, Fam221a, Fam222a, Fam222b, Fam227b, Fam228a, Fam228b, Fam234a, Fam234b, Fam240a,
Fam241a, Fam241b, Fam3a, Fam3c, Fam50a, Fam53a, Fam53b, Fam53c, Fam76a, Fam76b, Fam78a, Fam78b, Fam89a, Fam8a1, Fam90a1b, Fam98a, Fan1, Fanca, Fancc, Fancd2, Fance, Fancf, Fanci, Fank1, Far1,
Farp1, Farp2, Fars2, Farsa, Fas, Fasn, Fastk, Fastkd1, Fastkd3, Fat1, Fat4, Fate1, Fau, Faxc, Fbf1, Fbh1, Fbl, Fblim1, Fbln1, Fbln2, Fbln5, Fbn1, Fbn2, Fbp2, Fbrsl1,
Fbxl12, Fbxl13, Fbxl14, Fbxl17, Fbxl18, Fbxl19, Fbxl2, Fbxl20, Fbxl21, Fbxl22, Fbxl3, Fbxl4, Fbxl5, Fbxl7, Fbxl8, Fbxo10, Fbxo11, Fbxo16, Fbxo17, Fbxo21, Fbxo22, Fbxo24, Fbxo27, Fbxo28, Fbxo30,
Fbxo31, Fbxo32, Fbxo33, Fbxo34, Fbxo36, Fbxo38, Fbxo40, Fbxo42, Fbxo43, Fbxo46, Fbxo48, Fbxo5, Fbxo6, Fbxo7, Fbxo9, Fbxw11, Fbxw17, Fbxw2, Fbxw4, Fbxw7, Fbxw8, Fbxw9, Fcer1g, Fcgbp, Fcgrt,
Fcho1, Fcho2, Fchsd1, Fchsd2, Fcmr, Fcna, Fcsk, Fdft1, Fdps, Fdx1, Fdx2, Fdxacb1, Fdxr, Fech, Fem1c, Fer1l5, Fer1l6, Fermt1, Fermt2, Ferry3, Fetub, Fez1, Fgb, Fgd3, Fgd4,
Fgd5, Fgd6, Fgf1, Fgf18, Fgf20, Fgf21, Fgf5, Fgf7, Fgf9, Fgfr1, Fgfr2, Fgfr3, Fgfrl1, Fggy, Fh1, Fhad1, Fhdc1, Fhip1a, Fhip1b, Fhip2a, Fhip2b, Fhl1, Fhl2, Fhl3, Fhl4,
Fhod1, Fhod3, Fig4, Fign, Fignl1, Filip1, Filip1l, Fip1l1, Fis1, Fitm1, Fitm2, Fiz1, Fkbp10, Fkbp11, Fkbp15, Fkbp1a, Fkbp2, Fkbp3, Fkbp4, Fkbp5, Fkbp9, Fkbpl, Flcn, Flii, Flna,
Flnb, Flnc, Flot1, Flrt2, Flrt3, Flt3l, Flvcr1, Flvcr2, Flywch1, Fmc1, Fmn1, Fmn2, Fmnl1, Fmnl2, Fmnl3, Fmo1, Fmr1, Fn3k, Fn3krp, Fnbp1, Fndc11, Fndc3a, Fndc3b, Fndc3c1, Fndc8,
Fnip2, Fnta, Fntb, Focad, Folh1, Folr1, Fos, Fosb, Fosl1, Fosl2, Foxa2, Foxb2, Foxd2, Foxe3, Foxf2, Foxi2, Foxj1, Foxj2, Foxj3, Foxk1, Foxk2, Foxm1, Foxn1, Foxn2, Foxn3,
Foxo1, Foxo3, Foxo6, Foxp1, Foxp2, Foxp4, Foxq1, Foxred1, Foxred2, Foxs1, Fpgs, Fpgt, Fra10ac1, Fras1, Frat2, Frem1, Frg2f1, Frk, Frmd4a, Frmd4b, Frmd5, Frmd6, Frmpd1, Frrs1l, Frs3,
Fry, Fryl, Frzb, Fscn1, Fsd1, Fsd1l, Fsip2, Fst, Fstl3, Fstl4, Fstl5, Ftcd, Fth1, Fubp1, Fubp3, Fuca1, Fundc2, Fuom, Furin, Fus, Fut1, Fut10, Fut2b, Fut4, Fut8,
Fut9, Fuz, Fxn, Fxr1, Fxr2, Fxyd6, Fyb1, Fyn, Fyttd1, Fzd1, Fzd3, Fzd4, Fzd6, Fzd7, Fzd9, Fzr1, G0s2, G2e3, G3bp1, G3bp2, G430095P16Rik, G6pc3, Gaa, Gab1, Gab2,
Gabarapl2, Gabpb1, Gabpb2, Gabra2, Gabra4, Gabrb1, Gabrb3, Gabrd, Gabrg3, Gabrq, Gabrr2, Gad1, Gad2, Gadd45a, Gadd45b, Gadd45g, Gak, Gal, Gal3st1, Gal3st2, Gale, Galk1, Galk2, Galm, Galns,
Galnt1, Galnt10, Galnt11, Galnt16, Galnt17, Galnt18, Galnt2, Galnt4, Galnt6, Galnt7, Galnt9, Galntl5, Galp, Galr3, Galt, Gamt, Gan, Ganab, Ganc, Gapdh, Gapdhs, Gapvd1, Gar1, Garem1, Garin1b,
Garin2, Garin3, Garin5a, Garre1, Gars1, Gart, Gas1, Gas2, Gask1a, Gata2, Gata3, Gata4, Gatad1, Gatad2a, Gatad2b, Gatb, Gatc, Gatd1, Gatm, Gba2, Gbe1, Gbp11, Gbp4, Gbp5, Gbp8,
Gbp9, Gbx1, Gca, Gcat, Gcc1, Gcc2, Gcdh, Gcgr, Gch1, Gchfr, Gck, Gclc, Gclm, Gcm2, Gcn1, Gcnt1, Gcnt4, Gcnt7, Gda, Gdap1, Gdap2, Gde1, Gdf1, Gdf10, Gdf6,
Gdf7, Gdf9, Gdi1, Gdi2, Gdnf, Gdpd1, Gdpd3, Gdpd5, Gdpgp1, Gem, Gemin4, Gemin7, Get4, Gfer, Gfm2, Gfod1, Gfpt1, Gfpt2, Gfra1, Gfra3, Gfra4, Gga2, Ggact, Ggct, Ggcx,
Ggh, Ggn, Ggnbp1, Ggnbp2, Ggt1, Ggt5, Ggt7, Ggta1, Ghdc, Ghitm, Ghr, Ghrh, Ghrl, Ghsr, Gid4, Gigyf2, Gin1, Ginm1, Gins3, Gins4, Gipc1, Gipc2, Gipc3, Gipr, Git1
